Cell type: Astroglial cell, Hippocampus
Species: Mus musculus
Database: CellMarker 2.0
Papers: Novel Alzheimer risk genes determine the microglia response to amyloid-β but not to TAU pathology. EMBO molecular medicine 2020 (PMID 31951107)
Tissue: Hippocampus
Condition: normal

Marker genes (1):
- Gfap (glial fibrillary acidic protein): experiment (PMID 31951107)
